# ZNF114-AS1

Organism: Homo sapiens
Source: Enrichr library lncHUB lncRNA Co-Expression
Set type: genes whose expression correlates most with the named gene across public RNA-seq samples
Resource: https://amp.pharm.mssm.edu/lnchub/

Genes (100):
ADK, ADPRS, AFAP1L2, AK1, ARL4D, BAAT, BRMS1, CATSPER1, CAV2, CFAP251, CHLSN, CHRNB1, CLIC3, CLIP4, CLMB, COA8, CRYGN, CST6, CTNNAL1, CTSB, DAPK2, DCSTAMP, DRAP1, DTX4, DUOXA1,
DVL1, EIF2B2, ERVV-1, ERVV-2, FAM3C, FDX2, FHOD1, FKBPL, FOXE1, FSCN2, GJB3, H2BW2, HHEX, HOMER3, IFI30, IL36R, ISCA2, ITGA3, KCTD11, KLC3, LCN12, LMO3, LPAR5, LY6K, MUC15,
NAB2, NKX2-1, NOD1, NPC2, NXF2, NXF2B, NXF5, PASD1, PAX8, PDLIM4, PEF1, PI4K2A, PPP1R14C, PRSS38, PSMB6, PSMD9, PTTG2, RAB34, RAB42, RAPGEF3, RHOD, RSPH6A, RTL4, S100A13, S100A5,
SLC25A29, SLC30A2, SNX5, SPMIP8, SPRING1, ST3GAL5, SYT14, TBC1D2, TCERG1L, TCP11X2, TG, TM4SF19-DYNLT2B, TMEM233, TMEM265, TRAPPC3, TSHR, UBE2U, UPP1, UQCC2, VEGFC, WDR86, ZBED2, ZFAND2B, ZNF114, ZNF319
